Back pain in last month 6159 4
Homo sapiens, Enrichr library UK Biobank GWAS v1

Set type: genes mapped to variants associated with a trait
Resource: https://www.ukbiobank.ac.uk/tag/gwas/

Genes (12):
VAMP1 SLC38A2 SLITRK6 SURF4 EFNB2 SPOCK2 PABPC4L HTRA1 SOX5 C8orf34 MARK4 CHST3
